GO term: protein insertion into membrane
Species: Danio rerio
Database: Gene Ontology annotations
Description: The process that results in the incorporation of a protein into a biological membrane. Incorporation in this context means having some part or covalently attached group that is inserted into the the hydrophobic region of one or both bilayers.
Identifier: GO:0051205
Synonyms: integral membrane protein localization; integral membrane protein positioning; membrane protein localization; membrane protein positioning; protein-membrane insertion
Parent terms: is a establishment of protein localization to membrane; part of intracellular protein localization; part of membrane organization
Child terms with annotated genes: protein insertion into ER membrane (19); protein insertion into mitochondrial membrane (5)
Aspect: biological process
Evidence codes: IEA electronic annotation

Genes annotated directly (1):
- cox18 (cytochrome c oxidase assembly factor COX18): involved in, IEA

Further genes annotated to more specific terms (23):
- emc10 (ER membrane protein complex subunit 10)
- emc2 (ER membrane protein complex subunit 2)
- ubl4a (ubiquitin like 4A)
- mtx3 (metaxin 3)
- nomo (nodal modulator)
- ccdc47 (coiled-coil domain containing 47)
- emc3 (ER membrane protein complex subunit 3)
- si:dkey-82o10.4 (si:dkey-82o10.4)
- tmco1 (transmembrane and coiled-coil domains 1)
- emc6 (ER membrane protein complex subunit 6)
- camlg (calcium modulating ligand)
- emc7b (ER membrane protein complex subunit 7b)
- tmem147 (transmembrane protein 147)
- tram1 (translocation associated membrane protein 1)
- get1 (guided entry of tail-anchored proteins factor 1)
- get3 (guided entry of tail-anchored proteins factor 3, ATPase)
- bcs1l (BCS1 ubiquinol-cytochrome c reductase complex chaperone)
- get4 (guided entry of tail-anchored proteins factor 4)
- oxa1l (OXA1L mitochondrial inner membrane protein)
- emc4 (ER membrane protein complex subunit 4)
- ncln (nicalin)
- bag6l (BCL2 associated athanogene 6, like)
- mmgt1 (membrane magnesium transporter 1)
